O-acyl-L-carnitine transmembrane transport
Sus scrofa, Gene Ontology annotations

The process in which O-acyl-L-carnitine is transported across a membrane.

Identifier: GO:1902616
Synonyms: O-acylcarnitine transmembrane transport
Parent terms: is a quaternary ammonium group transport; is a transmembrane transport
Aspect: biological process
Evidence codes: IEA electronic annotation; ISS sequence or structural similarity

Genes annotated directly (2):
- SLC22A1 (solute carrier family 22 member 1): involved in, IEA; ISS
- SLC25A20 (solute carrier family 25 member 20): involved in, IEA
